Organism: Homo sapiens
Source: DisGeNET, all sources
Class: Neoplastic Process

Score 0.3 or more (4):
- KRAS (KRas proto-oncogene, GTPase)
- BCR (BCR activator of RhoGEF and GTPase)
- FLT1 (fms related receptor tyrosine kinase 1)
- RET (ret proto-oncogene)

Score 0.1 to 0.3 (38):
- ERBB2 (erb-b2 receptor tyrosine kinase 2)
- TP53 (tumor protein p53)
- FGFR3 (fibroblast growth factor receptor 3)
- BRAF (B-Raf proto-oncogene, serine/threonine kinase)
- CDKN2A (cyclin dependent kinase inhibitor 2A)
- CTNNB1 (catenin beta 1)
- AKT1 (AKT serine/threonine kinase 1)
- FGFR1 (fibroblast growth factor receptor 1)
- MTOR (mechanistic target of rapamycin kinase)
- HRAS (HRas proto-oncogene, GTPase)
- PIK3CA (phosphatidylinositol-4,5-bisphosphate 3-kinase catalytic subunit alpha)
- MAPK1 (mitogen-activated protein kinase 1)
- PTEN (phosphatase and tensin homolog)
- RB1 (RB transcriptional corepressor 1)
- APC (APC regulator of Wnt signaling pathway)
- BRCA2 (BRCA2 DNA repair associated)
- BUB1 (BUB1 mitotic checkpoint serine/threonine kinase)
- BUB1B (BUB1 mitotic checkpoint serine/threonine kinase B)
- CREBBP (CREB binding lysine acetyltransferase)
- DCC (DCC netrin 1 receptor)
- EP300 (EP300 lysine acetyltransferase)
- ERBB3 (erb-b2 receptor tyrosine kinase 3)
- IDH1 (isocitrate dehydrogenase (NADP(+)) 1)
- NFE2L2 (NFE2 like bZIP transcription factor 2)
- NRAS (NRAS proto-oncogene, GTPase)
- MAP2K1 (mitogen-activated protein kinase kinase 1)
- RHEB (Ras homolog, mTORC1 binding)
- RXRA (retinoid X receptor alpha)
- SRC (SRC proto-oncogene, non-receptor tyrosine kinase)
- U2AF1 (U2 small nuclear RNA auxiliary factor 1)
- COL14A1 (collagen type XIV alpha 1 chain)
- AXIN2 (axin 2)
- CNOT9 (CCR4-NOT transcription complex subunit 9)
- DLC1 (DLC1 Rho GTPase activating protein)
- SF3B1 (splicing factor 3b subunit 1)
- FBXW7 (F-box and WD repeat domain containing 7)
- AAGAB (alpha and gamma adaptin binding protein)
- FLCN (folliculin)

Score below 0.1, mostly text-mined (291):
VEGFA, BCL2, EGFR, PTGS2, KRT20, EZH2, MT-CO2, NME1, HEPACAM, MTCO2P12, CCND1, CD44, CDH1, HMGB1, MUC1, PAX5, TGFB1, VIM, LIAT1, NAT2, AR, CDH13, CEBPD, FUT4, GSTM1,
HSPA1A, HSPA1B, HSPA2, IFNG, ILK, LGALS1, NEDD9, NEU1, PCNA, POU5F1, STAT3, UPK2, SPAG9, NEURL1, SPAG5, CLASP2, HPGDS, TUG1, GAS5, SFXN1, FOXQ1, MALAT1, POU5F1P3, POU5F1P4, ADORA2B,
PARP1, AGER, APAF1, KLK3, ADGRB1, BMP2, BMPR2, CAD, CASP3, CASP8, CAV1, CCNB1, CCND3, CD8A, CHEK1, CHI3L1, COL11A2, CREB1, CRK, MAPK14, CSF2, CYP1A1, CYP1A2, CYP4B1, DAP,
TIMM8A, CYB5R3, DMBT1, EFNB2, ELAVL3, ELK1, EMP2, ENO2, EPHB2, EPHB4, ERCC1, ERH, FGF7, FHIT, GATA3, GLB1, GNB3, GPT, GSTP1, GSTT1, MSH6, HIF1A, HMOX1, IFNA1, IFNA2,
IFNA13, IGF1, IGFBP3, IGFBP5, IL1A, IL1B, IL2, IL4, IL6, IDO1, KDR, LGALS3, LGALS9, LRP1, SMAD1, MCM2, MCM5, MDM2, MGMT, CD99, MMP1, MMP2, MMP9, MMP13, MRC1,
MSH2, MSH3, MST1R, MTHFR, MTR, MYC, NEDD8, NFKB1, NNMT, DDR2, OPCML, ABCB1, PHB1, PIK3CB, PIK3CD, PIK3CG, PLAG1, PLAGL2, PLAU, PLCL1, SEPTIN4, POLD2, PRKCA, MAPK3, MAPK8,
PROS1, PRSS8, HTRA1, PSEN2, PTCH1, PVT1, MOK, RPE65, S100A12, SATB1, CCL2, SDC1, CXCL12, SLC22A3, TERT, NR2F1, TFF1, TGFBR3, TIMP2, TNF, TOP2A, TP53BP1, TPM1, TSC1, TWIST1,
UPK1B, UVRAG, WNT3, MZF1, ZNF165, AIMP2, MLRL, H4C9, H4C1, H4C4, H4C6, H4C12, H4C11, H4C3, H4C8, H4C2, H4C5, H4C13, H4C14, PPM1D, RFXANK, TP63, ABCC3, MBTPS1, TNFRSF10B,
SOCS3, GRAP2, ABCG2, GSTO1, NPEPPS, RIN1, MVP, RBX1, ACTR2, ARPC2, RBM5, FLOT1, ATG7, HTATIP2, AHSA1, PLK2, CKAP4, UPK1A, UBE2C, HHLA2, SULF1, SIRT1, KCNH4, ANGPTL2, CBX7,
RNF19A, POLDIP2, PCDH17, CD274, UHRF1, UBIAD1, PSAT1, ZBTB7A, COMMD10, NCKIPSD, IL23A, WWOX, RSF1, RIPK4, ANLN, DDIT4, AHI1, PINX1, CEP55, MEG3, CEP72, PBK, RLFP1, AICDA, SLC12A5,
ARID1B, XPO5, PCDH10, AHNAK, HMGN5, LIN28A, MTDH, MEX3A, SLC26A8, SLC16A10, GSTO2, H4C16, KCNH8, IL23R, FSIP1, TRIM65, MED19, TINCR, ZSCAN1, HSR, TAS2R64P, MACC1, MIR192, MIR22, MIR29A,
MIR29B1, MIR29C, MIR34A, MIR96, MIR98, MIR99A, MIR302B, H4C15, MIR497, MIR518B, SNHG6, LINC00460, CCR2, CDKN2B-AS1, HOTAIR, MIR7705

Disease: Transitional cell carcinoma of bladder
UMLS: C0279680
